Organism: Homo sapiens
Source: Alliance of Genome Resources disease annotations
Evidence codes: IAGP association of genotype and phenotype

Associated genes (1):
- COL1A2 (collagen type I alpha 2 chain): implicated, IAGP

Disease: Ehlers-Danlos syndrome cardiac valvular type
An Ehlers-Danlos syndrome that is characterized by severe problems with heart valves and that has material basis in homozygous or compound heterozygous mutation in the COL1A2 gene on chromosome 7q21.
Identifier: DOID:0080730
Synonyms: cardiac valvular form of autosomal recessive Ehlers-Danlos syndrome; cardiac valvular form of Ehlers-Danlos syndrome; EDSCV; Ehlers-Danlos Syndrome, Arthrochalasis Type; Ehlers-Danlos syndrome, cardiac valvular form; Ehlers-Danlos syndrome, cardiac valvular form, autosomal recessive
Parent terms: is a autosomal recessive disease; is a Ehlers-Danlos syndrome
